Relations of Homo sapiens ITSN2 in curated interaction databases, through Pathway Commons

ITSN2 interacts with AATK (IntAct/BioGRID) [PMID 35384245]; ADAM12 (IntAct) [PMID 25825872]; AGT (BioGRID) [PMID 22558309]; AHDC1 (BioGRID) [PMID 22558309]; AMPH (BioGRID) [PMID 22558309]; ANKRD17 (BioGRID) [PMID 22558309]; AP1B1 (BioGRID) [PMID 33961781]; AP2B1 (BioGRID) [PMID 33961781, 34079125]; AP2M1 (IntAct/BioGRID) [PMID 26186194, 28514442, 33961781]; AP2S1 (IntAct/BioGRID) [PMID 28514442]; ATG16L1 (BioGRID) [PMID 30196744]; ATG9A (BioGRID) [PMID 34369648]; BCCIP (IntAct/BioGRID/HPRD) [PMID 16169070]; BICD1 (BioGRID) [PMID 28718761]; BRAF (BioGRID) [PMID 12421765]; BTF3 (BioGRID) [PMID 33644029]; CBL (BioGRID) [PMID 22558309]; CBLB (BioGRID) [PMID 33961781]; CCDC88C (BioGRID) [PMID 22558309]; CCR1 (BioGRID) [PMID 33961781]; CFTR (IntAct) [PMID 36012204]; CHIC2 (BioGRID) [PMID 22558309]; CLTA (BioGRID) [PMID 34079125]; CLTB (BioGRID) [PMID 34079125]; CPSF6 (BioGRID) [PMID 22558309].
ITSN2 interacts with DIABLO (BioGRID) [PMID 32877691]; DLGAP1 (BioGRID) [PMID 22558309]; DNM2 (BioGRID) [PMID 22558309, 32203420]; DST (BioGRID) [PMID 22558309]; EGFR (IntAct/BioGRID) [PMID 24658140, 25402006, 31980649, 35384245]; EPS15 (BioGRID) [PMID 22558309, 26344197, 32203420]; EPS15L1 (BioGRID) [PMID 20697350, 22558309, 26344197, 32203420, 33961781, 35271311]; EPS8 (BioGRID) [PMID 22449706]; ERC1 (BioGRID) [PMID 22558309]; ESR1 (IntAct/BioGRID) [PMID 31527615]; ESR2 (BioGRID) [PMID 29509190]; EZH2 (IntAct/BioGRID) [PMID 26496610]; EZR (IntAct/BioGRID) [PMID 29568061]; FASLG (IntAct/BioGRID) [PMID 19807924, 22558309]; FBF1 (IntAct/BioGRID) [PMID 26638075]; FBXL19 (BioGRID) [PMID 33961781]; FCHSD1 (BioGRID) [PMID 19041431, 22558309]; FCHSD2 (BioGRID) [PMID 22558309]; FGFR1 (IntAct/BioGRID) [PMID 35384245]; FGFR2 (IntAct/BioGRID) [PMID 35384245]; FGFR4 (IntAct/BioGRID) [PMID 35384245]; FNBP4 (BioGRID) [PMID 22558309]; GAREM1 (BioGRID) [PMID 33961781]; GAREM2 (BioGRID) [PMID 22558309]; GOLGA2 (BioGRID) [PMID 22558309].
ITSN2 interacts with GOLGA8A (BioGRID) [PMID 22558309]; GOLGB1 (BioGRID) [PMID 22558309]; GOLT1B (IntAct/BioGRID) [PMID 26496610]; GPNMB (BioGRID) [PMID 22558309]; HNRNPA3 (BioGRID) [PMID 35831314]; HNRNPK (BioGRID) [PMID 22558309]; HOOK2 (BioGRID) [PMID 22558309]; ITPKA (BioGRID) [PMID 22558309]; ITSN1 (BioGRID) [PMID 22558309]; KCNK3 (IntAct) [PMID 36012204]; KCTD10 (BioGRID) [PMID 22558309]; KDM1A (BioGRID) [PMID 22558309]; KHDRBS1 (IntAct/BioGRID) [PMID 22745667, 31413325]; KIAA1549 (IntAct/BioGRID/HPRD) [PMID 12421765]; KXD1 (BioGRID) [PMID 22558309]; LAMP1 (IntAct/BioGRID) [PMID 29568061]; LARP6 (BioGRID) [PMID 22558309]; LMTK3 (IntAct/BioGRID) [PMID 35384245]; LSM8 (BIND/IntAct/BioGRID/HPRD) [PMID 15231747]; LTBP4 (BioGRID) [PMID 22558309]; LUC7L3 (BioGRID) [PMID 22558309]; MAP4K3 (IntAct/BioGRID) [PMID 20936779]; MBNL1 (BioGRID) [PMID 22558309]; MCRS1 (IntAct) [PMID 17353931]; MEGF10 (IntAct/HPRD) [PMID 12421765, 14681467].
ITSN2 interacts with MRPL9 (IntAct/BioGRID) [PMID 26496610]; MYO6 (IntAct/BioGRID) [PMID 29467281]; NBR1 (BioGRID) [PMID 22558309]; NCKIPSD (IntAct/BioGRID) [PMID 28514442, 33961781]; NINL (IntAct/BioGRID) [PMID 26638075]; NOL7 (BioGRID) [PMID 32203420]; NR2C2 (BioGRID) [PMID 22558309]; NR3C1 (BioGRID) [PMID 31182584]; NUP50 (BioGRID) [PMID 32203420]; OPRD1 (BioGRID) [PMID 28388416]; PABPN1 (BioGRID) [PMID 32203420]; PCCB (BioGRID) [PMID 35831314]; PDCD6IP (BioGRID) [PMID 22558309]; PDE4DIP (BioGRID) [PMID 22558309]; PIK3AP1 (BioGRID) [PMID 22558309]; PIK3C2B (BioGRID) [PMID 22558309]; PPIL4 (BioGRID) [PMID 32203420]; PPP1CC (BioGRID) [PMID 20697350]; PPP1R15B (IntAct) [PMID 20697350]; PPP4R3A (IntAct/BioGRID) [PMID 26496610]; PRKCZ (IntAct/BioGRID) [PMID 31980649]; PSEN1 (BioGRID) [PMID 21163940]; PSMD7 (BioGRID) [PMID 32203420]; PTN (IntAct/BioGRID/HPRD) [PMID 16169070]; RABEP1 (BioGRID) [PMID 22558309, 26633357].
ITSN2 interacts with RAD9A (HPRD) [PMID 12766152]; RBM22 (BioGRID) [PMID 32203420]; RBMX (BioGRID) [PMID 22558309]; REPS1 (BioGRID) [PMID 22558309]; RIN3 (IntAct/BioGRID) [PMID 31413325, 32552912]; RNF20 (BioGRID) [PMID 22558309]; RNF41 (IntAct/BioGRID) [PMID 26496610]; RNPS1 (BioGRID) [PMID 33961781]; ROCK1 (BioGRID) [PMID 22558309]; RUFY1 (BioGRID) [PMID 22558309]; SEMA6A (IntAct/BioGRID/HPRD) [PMID 12421765]; SGIP1 (BioGRID) [PMID 33961781]; SH3GL1 (BioGRID) [PMID 22558309]; SH3KBP1 (BioGRID) [PMID 22558309]; SNAP29 (BioGRID) [PMID 22558309]; SNRNP40 (BioGRID) [PMID 32203420]; SNRPB2 (BioGRID) [PMID 32203420]; SOS1 (IntAct/BioGRID) [PMID 20936779, 22558309]; SOS2 (BioGRID) [PMID 22558309]; SRFBP1 (BioGRID) [PMID 32203420]; SRGAP2 (BioGRID) [PMID 19041431]; STX4 (BioGRID) [PMID 22558309]; SYN1 (BioGRID) [PMID 22558309]; SYNJ2 (IntAct/BioGRID/HPRD) [PMID 12421765, 22558309]; TAB1 (BioGRID) [PMID 32203420].
ITSN2 interacts with TACC1 (BioGRID) [PMID 22558309]; TBL3 (IntAct/BioGRID/HPRD) [PMID 16169070]; TGOLN2 (IntAct/BioGRID) [PMID 29568061]; TIPARP (BioGRID) [PMID 35439318]; TM9SF4 (IntAct/BioGRID) [PMID 26496610]; TMF1 (BioGRID) [PMID 22558309]; TNRC6A (BioGRID) [PMID 29395067]; TNRC6B (BioGRID) [PMID 29395067]; TNRC6C (BioGRID) [PMID 29395067]; TRIO (BioGRID) [PMID 22558309]; UBC (BioGRID) [PMID 28190767]; UBQLN2 (BioGRID) [PMID 33277362]; VCAM1 (IntAct) [PMID 22623428]; VIRMA (BioGRID) [PMID 29507755]; WAS (BioGRID/HPRD) [PMID 11748279, 22558309]; WASF2 (BioGRID) [PMID 22558309]; WASL (BioGRID) [PMID 22558309]; WIPF1 (BioGRID) [PMID 22558309]; WIPF2 (BioGRID) [PMID 22558309]; WIPF3 (BioGRID) [PMID 28161632]; YLPM1 (BioGRID) [PMID 22558309]; YTHDF1 (IntAct/BioGRID) [PMID 18654987]; ZRANB1 (BioGRID) [PMID 35944360].